Organism: Homo sapiens
Source: ChIP-Atlas target genes
Method: ChIP-seq peaks within 1 kb of the transcription start site, averaged over public experiments; at most 1,000 genes are listed

Genes ranked by mean peak score (1000):
MANEAL, MTRNR2L2, MICOS10-NBL1, MICOS10, ADAMTSL5, JUND, CCDC88C, MCF2L, BORCS5, NAB2, RNF223, UNKL, RCOR3, LAMC1, VPS26C, SLC25A36, FKBP4, MTRNR2L8, PCYT1A, GREB1, BRI3BP, FBP1, SLC25A19, AFF1, CUEDC1,
FMN1, CHPT1, TPD52L2, TIPARP, ZBTB37, CAP2, MOB2, SLC17A9, MAP2K7, KAT6B, PDZK1, ZNF529, FBXO34, SLC11A2, SPTBN4, BLVRB, EBAG9, TCIRG1, FUT4, SETD2, KIF21A, LRP6, SUCLA2, RGS10, TMEM229B,
AKAP1, LDB1, CLASP2, MBD6, RPS6KA2, UPF1, SERPINA1, SPIRE2, TPD52L1, SLC25A42, HK1, FRMD5, TPCN1, DRC10, RPS6KL1, C5AR2, LZTS2, CASP7, MEF2A, SYNE3, PTMA, UCKL1, DOK7, ARHGEF39, SPPL2A,
CAPN2, PTP4A2, IL17RB, CHDH, ZBTB38, SLC1A5, ECSIT, NIPSNAP2, SHOC2, BBIP1, MYZAP, GCOM1, SHANK2, ZMAT3, ZNF669, DMRT2, LAMA5, TUBA1A, ZNF3, SLC29A1, ZBTB5, AMZ1, RALGPS2, YPEL2, ZFYVE28,
CFAP99, KCTD11, SEC31A, FNIP2, GPSM1, NFKBIA, CABLES2, SIRT5, LMBR1, ITGB2, GRAMD1A, CFAP206, PLEKHH1, SFXN4, PSKH1, RALA, PCTP, SLC25A24, RAB40C, PPP1R13L, SYT12, SLC9A8, USP31, INTS5, SKA1,
GCLM, VWA3B, SNAI1, VWA2, OXA1L, MPC1, NT5DC3, SGO1, CYP1B1, GADD45GIP1, SEH1L, BOLA3, PCNX4, PDCD6IP, TAX1BP3, EMC6, ANXA9, MTFP1, RUBCNL, ESRRA, OVOL2, NCOA1, UBE2I, DMPK, GAS6,
NINJ1, RGP1, GBA2, ARHGAP23, ATP2B1, MAST2, ZNRF1, LY6E, PKM, GAPDH, CHRNE, ALDOA, ANKRD2, NSUN3, DHFR2, CYTH1, ACP6, SEPTIN9, PRSS22, MED26, C1orf216, ACVR1C, ZNF44, PLCG1, KEAP1,
DECR1, LATS1, DSN1, TBXA2R, HUS1, FLYWCH1, RGS19, OPRL1, MAP3K8, URB1, ARSG, ZNF605, TNFSF11, PROP1, HOMER2, RNF10, TATDN1, NDUFB9, RAPGEF2, EHD4, CYP51A1, TUBB2B, SH3BGR, HSH2D, RAD51AP2,
CERS6, ZNF746, DPEP3, ARID5B, IRGQ, LPAR2, ATP5F1E, POLR3E, WNT16, ANXA3, CASKIN2, FADD, CRKL, LCA5L, METTL1, SULT1A4, SULT1A3, PRDX6, LRRC58, FOXK1, E4F1, TTC39A, CDH18, NOXA1, SPATS2,
METRNL, MLEC, H3-3A, HLA-C, NECAB3, SERPINB9, KRT13, ME3, ARRB1, TP53I3, C3, POLD4, LOC101928841, CCDC125, MVB12B, SLC45A4, DUSP5, ZNF576, CXXC5, HUWE1, SRD5A3, TFF1, CST6, LONRF2, PERP,
TTC6, FOXA1, PCBD2, ZNF552, RGPD2, RGPD1, RPS6KA4, HPN, BCR, SERTAD2, ANKRD28, CTSZ, DLC1, AMOTL2, SH2D3C, EIF3A, RIOK3, DMKN, SNX14, IKBKG, TMEM186, PMM2, COXFA4, TOP1MT, SH2B3,
TMEM65, ITPK1, SMG7, MLXIP, FOXO6, CHN2, BCAR3, SHBG, PIP5KL1, CYP2R1, C1QTNF6, MTDH, CCN5, PCYT2, GATAD2A, PNKD, BCL3, ARID4A, SEC14L1, CPVL, SAT2, MNT, CDC42BPG, CLUH, HMGB1,
DAP, ELF1, PACSIN3, TRIM31, ISG20, SLC10A3, RNF19A, KPNA7, ZNF823, SYBU, RHOF, TTC39B, ERMP1, LRRC8B, PCYOX1, EEF1AKMT3, TECPR1, ZC2HC1C, ACYP1, PDE4A, DDAH2, DTNB, GMIP, PLXNB2, CCDC88B,
ENTPD5, BBOF1, BRWD1, SLC16A3, ZNF513, TJP1, SMARCA2, SLC25A12, PGLYRP2, ZNF346, PCM1, APRT, TFAP2C, TRABD, TBC1D1, DCHS1, F13A1, DOP1B, BIRC3, TEX22, ROM1, RASSF2, EML3, PRSS27, AGO2,
DHCR7, FHDC1, KIAA0513, DNMBP, PIGW, SLC25A5, SSNA1, ANAPC2, LOC102723996, ICOSLG, STC2, LDB3, HPS3, PGAP4, CHMP5, BAG1, TSPAN14, DHRS9, WWP1, PCDH1, MATN2, BATF, DDHD1, USPL1, GTF3A,
NCOA2, COX5A, PLA2G6, ZNF629, SMIM20, PATJ, SAMD10, SSTR2, MYO19, PHF5A, ACO2, G3BP1, CLDN9, CSK, SLC19A2, PPP4C, NRP2, ICMT, RTKN, IGSF11, NECTIN2, SERINC2, LOC100129484, KIFBP, KRT80,
ZNF358, NANP, FAM181A, C14orf132, LYZ, TMEM266, TNS1, FUT1, DNAJC1, TOR1AIP1, ENO1, TES, SPRY2, JSRP1, ZNF621, PLEKHA1, RIN2, BHLHE40, PLOD2, FGD4, ERG, ZNF799, SH3TC1, PRUNE1, MINDY1,
DIPK2A, GPRC5C, SERBP1, ASB1, VPS11, PTTG1IP, RNH1, SLC9A2, LOX, FLNA, SEC11A, TRPC4AP, CNOT11, RUNX3, RAB37, GALNT1, DNPEP, WNT5A, NAIP, NCOA4, PIMREG, OAZ3, PWWP2B, ZNF302, SLC35B2,
TLE1, DUSP13B, TDRKH, KLK6, H4C8, LYPD6B, OTUD1, NFX1, ZNG1E, PISD, UTP3, GGN, CCNP, NME8, ACBD5, SKIL, PMVK, NHLRC4, SMAD3, H4C11, ZBTB18, TEF, H4C12, RPS6KB2, FERMT3,
NR2F6, KLF13, ALDH2, UBQLN4, LAMTOR2, CEBPG, TMBIM6, GTF2IRD1, PDIA6, VOPP1, CDS1, CYP1A1, MITF, UMODL1, CTDSP1, ZNG1C, TSKU, INKA2, SLC43A2, PRR15L, ADH5, NSD2, ACSL1, GPSM2, LPXN,
GSTO1, UBE2R2, MTERF2, TM7SF2, HR, CYP4F11, ANXA11, RIPK1, NANOS1, VPS13A, LCN8, GCHFR, USH1G, OTOP2, PDE6G, FCER2, TST, GNA13, RBM15, LYRM1, DCUN1D3, CX3CL1, LPAR1, TRUB2, COQ4,
ZNG1F, ETFA, CRPPA, TRPV3, DGKE, TMT1B, E2F2, SHLD2, GLUD1, DBR1, MTRNR2L9, FANK1, INPP4B, PHF1, GUCA2B, SIPA1, PTGR1, H4C2, UGT2B15, SLITRK4, RNF144A, S100A10, OGFRL1, ZHX1-C8orf76, ZHX1,
SCGB1D2, DCLK1, DLG3, TNFRSF12A, TP53I11, TPBG, ACIN1, STMN3, ZFYVE16, TCF7L1, IRF2BPL, RPL13, H4C9, ETFBKMT, EP400, UPK3A, LARP1, TLN2, MICAL1, NNT, THRAP3, KRT73, DSP, CD79A, RIPK4,
ZNG1B, SENP8, MYO9A, UNC5A, VEPH1, ST3GAL1, SLC7A2, COLEC12, NPTX1, CBY2, YRDC, SLC45A1, SEC62, C1orf122, VIM, SEC24B, OPLAH, MLPH, ECI1, ARFGEF2, ZNF225, FST, DGKD, NIBAN1, RAD9A,
TMIE, ALS2CL, RMND5A, IFNAR2, LPL, TBC1D12, MAP3K21, CCDC138, ZCCHC8, TRPC6, FLII, CAV1, OCIAD1, ZNF101, HINT3, BIN1, LRRC20, COMTD1, ADRM1, RNF41, HNRNPH2, SLC35F6, ERRFI1, IL40, DCBLD1,
ABCB4, GBE1, TRAF1, ZNG1A, MTMR4, TESK1, PTPN18, USP53, COA7, ARHGAP29, LRRC8E, RALGAPA2, SLC25A15, FOXO1, ZFP91, GRHL1, RPS29, SHCBP1L, MAMDC2, ZKSCAN2, ITSN2, FBXW4, DNAJA4, DCUN1D5, ARHGAP22,
TCAF1, ARPC1B, MRTFA, LEFTY2, HSF1, ALDH3A2, PAXBP1, NOD2, FUT6, CLEC4C, C11orf24, SEMA3B, RAB11A, PDK4, WBP4, FOXP1, NHLRC1, MACIR, VASN, RPL37A, RGS16, TBC1D3K, TBC1D3F, SLC27A2, GRB2,
COA8, BAG5, HLA-F, SETD6, CREG2, SULT1A1, CD83, CSRP1, KHDRBS3, PPIH, MTRNR2L10, MICAL2, ITM2C, TXNDC11, CFHR4, GPR39, OTOF, CCN3, FAM3C, ZC3H12C, VAMP3, PEX10, CASD1, ABAT, OSBPL2,
CDKN2AIP, TUBD1, S100A16, RPS6KB1, SNX9, SLC25A6, KCNQ5, DPEP2, CCDC107, BCAS1, BHLHA15, ZNF491, OBSL1, INHA, ASB16, GDPGP1, CIB1, C1orf56, CDK17, UPF3A, H2BC26, H2AC25, IL6ST, LCK, ADCK2,
ABCG2, FSTL3, SPECC1, TWNK, MRPL43, AHCY, ROBO3, DIABLO, BLK, TNNI2, MROH1, ZNF430, CCDC74A, HIVEP1, KLRG2, LRATD2, BRD10, NEIL2, CC2D2B, LTBP1, PRICKLE3, QSOX1, OPN4, FAM168B, FXYD3,
FMR1, COXFA4L2, KCNH8, MEGF6, TANK, SLC19A1, SPATC1, MIER1, DNAI4, ALDH3B1, ABCA3, DEAF1, PIM3, SPRY1, RMDN2, RNF224, PDS5A, ABHD17C, NUDT15, TAS1R3, ZNF414, ZBTB25, ZBTB1, CCL15, SSH3,
ST3GAL4, AQP5, AHNAK, MAPK9, NBN, NR0B2, JMJD1C, MALL, GRB7, IL23R, KCTD6, MGAT5, TOB1, DDX5, MUC16, RNF7, TBC1D3, ZNF600, KLC1, BTBD18, SF3B2, P2RX7, C17orf67, SPATA7, KATNIP,
GTF3C1, CACNA1H, SLF2, CHMP4A, LRR1, SWAP70, SLC44A2, VCPIP1, PKD2L2, PDE8A, BTBD17, SUZ12, SOS1, LCN12, ATP1A3, MYO10, GNG13, SLC7A1, MDFIC, HAGH, FAHD1, MAT2A, NIPAL1, DHRS7B, CNGA1,
ACER2, CST5, PRM3, ZNF230, GCH1, TMEM150A, MYBPH, TBC1D9, NHERF2, GPD1L, IDI1, HERC5, ADARB1, TRADD, FBXL8, CFHR3, WDR20, HSP90AA1, IQANK1, SACK1H, CAMK4, KCNA2, ZNF165, FUNDC1, CHST15,
MICALL1, FAM167A, DDX41, ZG16B, EIF1AX, LDHD, LRRC14B, ULK4, PRELID3B, TBCA, TRIM13, OSR2, STAMBPL1, HEXIM2, EEF2KMT, IFT27, WDR74, SERPINB6, REV3L, PMF1-BGLAP, PMF1, TTC39C, TBX2, PPP5C, MXD3,
OGDH, TBC1D3H, NADK, P2RY6, SLC35A1, NFKBID, PPM1M, POLR2B, NOA1, ZNF219, ZNF443, CLN8, SCYL3, NOS1, PIM1, ZNF366, TBC1D3I, TBC1D3D, DCUN1D4, ALPP, SLC35A2, TTC3, PIGP, TSPEAR, SREBF1,
SNX10, KCNAB2, STAM, ORMDL3, MID1, LYRM9, ZMIZ2, TCF4, PAPSS2, MB, TSSK3, OPA3, FAM229A, YJU2B, ADK, SP140L, MYL6, ALDH5A1, RABL6, LAPTM5, AP3M1, TMEM253, NRIP1, SPSB3, TSPAN18,
RPL12, LRSAM1, GZF1, GFRA1, ATG9A, ANKZF1, TIGD1, EIF4E2, ABHD12, MRPL20, ANXA6, FPGS, GPRIN1, TMEM120A, SEMA4B, RP1L1, PUSL1, TBC1D3L, TBC1D3G, GREB1L, TTLL11, TRIOBP, SLC8A3, ATP6V0A4, ULK1,
ABCD4, FTCDNL1, GDPD1, EPRS1, SPIDR, HNF4A, H2BC6, OVOL1, SLC22A3, PTPRF, ATP7B, ALG11, SEMA4G, NLRP3, SRP14, ASAP2, LOC114841035, FKBP2, VWA3A, ST14, LDHA, G2E3, THUMPD3, SNX6, CYP46A1,
RBM47, ABCC1, RGS3, UGDH, LTBP4, PRAG1, DHRS4, TBC1D4, LOC645177, LINC02909, ADIRF, ZMYND8, POU2F3, PDLIM2, PTPDC1, SOCS1, MXRA7, ARSD, PGBD2, NKD1, PLAC1, HSPB8, SCN8A, RIOK2, ATAD1

Factor: ESR2 (estrogen receptor 2)
